# Ribose-5-phosphate Isomerase Deficiency

Organism: Homo sapiens
Source: SMPDB, Enrichment Map gene sets

Genes (15):
- ALDOA (aldolase, fructose-bisphosphate A)
- DERA (deoxyribose-phosphate aldolase)
- FBP1 (fructose-bisphosphatase 1)
- G6PD (glucose-6-phosphate dehydrogenase)
- GPI (glucose-6-phosphate isomerase)
- PFKL (phosphofructokinase, liver type)
- PGD (phosphogluconate dehydrogenase)
- PGLS (6-phosphogluconolactonase)
- PGM1 (phosphoglucomutase 1)
- PRPS1L1 (phosphoribosyl pyrophosphate synthetase 1 like 1)
- RBKS (ribokinase)
- RPE (ribulose-5-phosphate-3-epimerase)
- RPIA (ribose 5-phosphate isomerase A)
- TALDO1 (transaldolase 1)
- TKT (transketolase)

Identifier: SMP0000519
